GO term: phosphatidylcholine-sterol O-acyltransferase activator activity
Species: Mus musculus
Database: Gene Ontology annotations
Description: Binds to and increases the activity of phosphatidylcholine-sterol O-acyltransferase.
Identifier: GO:0060228
Parent terms: is a enzyme activator activity
Aspect: molecular function
Evidence codes: IBA biological aspect of ancestor; IEA electronic annotation; IMP mutant phenotype; ISO sequence orthology

Genes annotated directly (5):
- Apoa5 (apolipoprotein A-V): enables, IBA
- Apoe (apolipoprotein E): enables, IMP PMID:15654758; IBA; IEA; ISO
- Apoa2 (apolipoprotein A-II): enables, IEA; ISO
- Apoa1 (apolipoprotein A-I): enables, IBA; IEA; ISO
- Apoa4 (apolipoprotein A-IV): enables, IBA; IEA; ISO
